# osteogenesis imperfecta type 14

Organism: Homo sapiens
Source: GenCC gene-disease validity submissions

Genes (1):
- TMEM38B (transmembrane protein 38B): strong (autosomal recessive, Labcorp Genetics (formerly Invitae)) PMID:17611541 PMID:23054245; strong (autosomal recessive, PanelApp Australia) PMID:23054245

Identifier: MONDO:0014029
